# Colorectal cancer

Organism: Mus musculus
Source: miEAA, MNDR precursor

microRNAs (10):
mmu-let-7a-1 mmu-let-7a-2 mmu-mir-144 mmu-mir-17 mmu-mir-19a mmu-mir-200a mmu-mir-342 mmu-mir-375 mmu-mir-491 mmu-mir-92a-1
